Organism: Mus musculus
Source: UniBind robust binding sites (part 4 of 4)
Method: ChIP-seq peaks with a well-placed motif match, within 1000 bases of a transcription start site; from most of the collection's experiments

Genes with a site, most supported first, continued:
Mir8112, Gm1070, Cd8a, Rnf103, Chmp3, ENSMUSG00000107406, Reep1, Immt, Gm44771, St3gal5, Usp39, 0610030E20Rik, Gm45051, Tmem150a, Rnf181, Vamp5, Vamp8, Ggcx, Sh2d6, Capg, Tcf7l1, Kcmf1, Gm18402, ENSMUSG00000107440, Tacr1,
Pole4, Dok1, Mir7040, Aup1, Htra2, Tlx2, ENSMUSG00000079511, Ccdc142, Mrpl53, Ino80b, 1700003E16Rik, Wdr54, Tet3, B230319C09Rik, Vax2os, ENSMUSG00000098848, Vax2, Ankrd53, 1700124L16Rik, Tex261, Nagk, Paip2b, Dysf, Cyp26b1, Exoc6b,
Gm43957, Gm5878, Fbxo41, Egr4, Alms1, Nat8f4, Tprkb, Nat8f1, Gm18290, Gm7542, Dusp11, 4930553P18Rik, Figla, Tgfa, Pcyox1, Pcbp1, 1600020E01Rik, Snrnp27, Gmcl1, Gm44036, Anxa4, Nfu1, Gfpt1, Antxr1, Gm44414,
Prokr1, Aplf, E230015B07Rik, Gm44423, ENSMUSG00000108120, Rab43, ENSMUSG00000108042, Cnbp, ENSMUSG00000107798, Copg1, Hmces, Gm26636, Rpn1, Mir6376, ENSMUSG00000108010, Gata2, Eefsec, ENSMUSG00000107561, Ruvbl1, Sec61a1, Gm44430, Kbtbd12, Gm44005, Podxl2, Tpra1,
Chchd6, Chst13, Uroc1, Klf15, Slc41a3, Iqsec1, Nup210, Hdac11, Gm14573, ENSMUSG00000107397, Fbln2, Wnt7a, ENSMUSG00000108804, ENSMUSG00000097693, 1810044D09Rik, Grip2, Ccdc174, Gm44712, Fgd5, Rbsn, Trh, Gm15737, ENSMUSG00000097462, Adamts9, ENSMUSG00000045095,
Slc25a26, Lrig1, Suclg2, Eogt, Gm44065, Frmd4b, Mitf, Mdfic2, Foxp1, Prok2, Gm26748, Rybp, Ppp4r2, Pdzrn3, Trnt1, Setmar, Itpr1, Arl8b, Edem1, Cav3, Oxtr, Srgap3, Gm44081, Mtmr14, Ogg1,
Gm15492, Tada3, Arpc4, ENSMUSG00000095146, Cidec, Jagn1, Il17rc, Creld1, Emc3, Fancd2, Gm44232, Fancd2os, Brk1, ENSMUSG00000097671, Gm43912, Tatdn2, Gm15082, Slc6a11, ENSMUSG00000107411, Gm44331, ENSMUSG00000107704, Mkrn2, Raf1, ENSMUSG00000107994, Gm24008,
Tmem40, Cand2, Efcab12, Gm43866, Marchf8, Gm44957, Depp1, Rasgef1a, Csgalnact2, Ret, Zfp248, Ankrd26, Cacna2d4, Wnt5b, Fbxl14, Erc1, Rad52, ENSMUSG00000097831, Kdm5a, Mical3, Pex26, Tuba8, Klrg1, M6pr, 1700063H04Rik,
Aicda, Gm5112, Gm50463, Lpcat3, Mir200c, Mir141, Gm15884, Gm29008, Atn1, Gm45234, Gnb3, P3h3, Gpr162, Ptms, ENSMUSG00000055818, Mlf2, Zfp384, Acrbp, 4930557K07Rik, Nop2, Iffo1, Tapbpl, 4930417O13Rik, Tuba3a, Ltbr,
Scnn1a, Plekhg6, Cd9, ENSMUSG00000101162, Ndufa9, Rad51ap1, Ferry3, Fgf6, Tigar, Tspan9, Tead4, Tulp3, Gm26770, Itfg2, Fkbp4, Gm10069, Gm5318, ENSMUSG00000107946, Gabarapl1, ENSMUSG00000097675, Lrp6, Borcs5, Dusp16, Crebl2, Cdkn1b,
Gprc5a, Hebp1, Fam234b, Pbp2, Gm36582, H2aj, ENSMUSG00000105415, Eps8, Strap, Aebp2, Pde3a, ENSMUSG00000100707, Recql, Golt1b, Etnk1, ENSMUSG00000107802, Rassf8, ENSMUSG00000085658, Gm43909, Bhlhe41, Sspn, Med21, Ppfibp1, Klhl42, Ccdc91,
ENSMUSG00000072660, Caprin2, Tfpt, Prpf31, Cnot3, ENSMUSG00000085039, Leng1, Gm15929, Tsen34, Mboat7, Rdh13, Gm15494, Tnni3, Syt5, Ppp6r1, Gm44878, Hspbp1, Kmt5c, Il11, Tmem238, Shisa7, Gm36210, Sbk2, Zfp579, Zfp524,
Fiz1, Gm44973, Zfp865, Gm45133, Zfp787, Gm45841, Gm45069, Zfp583, Zfp28, Gm16306, Smim17, Zfp954, Gm44697, ENSMUSG00000110243, Clcn4, Mir5620, Zfp606, Zfp329, Rnf225, Zfp446, Ube2m, Mzf1, Kptn, Slc8a2, Ccdc9,
Bbc3, Sae1, Zc3h4, Gm45508, Gm17826, Strn4, Fkrp, Dact3, 9330104G04Rik, Gng8, ENSMUSG00000108671, Ptgir, Calm3, Ppp5c, Hif3a, Ccdc61, Nanos2, Gm45058, Mypop, ENSMUSG00000074355, Dmpk, Mir3100, Six5, Gipr, Eml2,
Mir330, Opa3, ENSMUSG00000089636, Ppm1n, ENSMUSG00000097266, Fosb, ENSMUSG00000108854, Ercc1, Polr1g, Ercc2, Mir343, Klc3, Mark4, Trappc6a, Bloc1s3, Nkpd1, Ppp1r37, Gemin7, Apoe, Nectin2, Bcam, Gm26600, Gm16174, Gm44659, Zfp180,
Zfp112, Zfp235, Zfp109, Zfp61, Zfp94, Tescl, Kcnn4, Irgc, ENSMUSG00000108360, Plaur, Cadm4, Zfp428, Pinlyp, Xrcc1, Ethe1, Zfp575, Phldb3, Lypd11, Cd79a, Erfl, Gm44970, Mir7046, Zfp574, Mir6537, Pou2f2,
Mir7048, Zfp526, Dedd2, 9130221H12Rik, Erf, Cic, Pafah1b3, Prr19, Megf8, 4732471J01Rik, Lipe, ENSMUSG00000108553, Dmac2, Bckdha, Exosc5, Tmem91, B9d2, Gm45226, Cyp2s1, Gm46015, Cyp2b10, Rab4b, Gm44641, Numbl, ENSMUSG00000084974,
Ltbp4, Shkbp1, Gm20479, Sptbn4, Sertad3, Sertad1, 2310022A10Rik, Akt2, Map3k10, Zfp607b, Zfp60, Zfp59, Zfp974, Zfp850, Psmc4, Fcgbp, Fbl, ENSMUSG00000109015, Gm18672, Eid2b, Selenov, Dll3, Timm50, Supt5, Rps16,
ENSMUSG00000077711, Zfp36, Gm44710, Paf1, Med29, Lrfn1, Acp7, Fbxo27, Fbxo17, Ccer2, Hnrnpl, Gm44702, ENSMUSG00000109307, Actn4, Map4k1, Eif3k, Gm26604, Mir1963, Fam98c, ENSMUSG00000099098, Kcnk6, Yif1b, Spint2, Ppp1r14a, Gm44632,
Sipa1l3, Catsperg2, Zfp940, Gm26554, Zfp420, Zfp568, Zfp82, Zfp260, Zfp146, Gm5113, Capns1, 1700020L13Rik, Wdr62, Syne4, E130208F15Rik, Gm50483, ENSMUSG00000109049, Nfkbid, Arhgap33os, Arhgap33, Igflr1, Kmt2b, Mir3569, Zbtb32, Cox6b1,
Etv2, Haus5, Gm21982, ENSMUSG00000066620, Tmem147, Tmem147os, Gm26935, Ffar3, Usf2, Gm17077, Lsr, Fam187b, Fxyd1, Scn1b, Gramd1a, Wtip, Pdcd2l, Gm12758, ENSMUSG00000086526, Lsm14a, ENSMUSG00000086184, ENSMUSG00000108732, Gm12766, Kctd15, Gm12781,
Gm12756, Pepd, ENSMUSG00000108575, Rhpn2, Nudt19, ENSMUSG00000097509, Rgs9bp, Ankrd27, Zfp507, E130304I02Rik, Zfp536, Ccne1, 1600014C10Rik, Plekhf1, Pop4, Gm28453, Zfp939, ENSMUSG00000046372, Gm28455, Zfp619, Cldnd2, Gm44816, Ctu1, Klk10, Gm44707,
Gm44605, 1700028J19Rik, 2410002F23Rik, Gm28496, Gm15517, Shank1, Josd2, Emc10, Garin5a, Mybpc2, Mir7053, Pold1, Nr1h2, Napsa, Gm44832, Myh14, Zfp473, Vrk3, ENSMUSG00000109227, Atf5, ENSMUSG00000074141, Nup62, Akt1s1, Tbc1d17, Mir707,
Med25, Ap2a1, Cpt1c, Gm15545, Prmt1, Irf3, Mir7054, Scaf1, Mir150, ENSMUSG00000110279, Rps11, Snord32a, ENSMUSG00000065628, Snord35a, Snord34, Mir5121, Rpl13a, Gm45713, Flt3l, Pih1d1, Aldh16a1, Gfy, Kash5, Dkkl1, Tead2,
Cd37, Slc6a16, Gm23585, Slc6a21, Rpl14-ps1, Ppfia3, Mtag2, Gm45619, Lin7b, Snrnp70, Kcna7, Tulp2, Gm45808, Nucb1, Plekha4, Ppp1r15a, Bcat2, ENSMUSG00000109632, ENSMUSG00000110357, Fut2b, Sphk2, Rpl18, Spaca4, ENSMUSG00000003271, Lmtk3,
Grwd1, ENSMUSG00000110020, Grin2d, Abcc6, Gm18706, Gm45487, Abcc8, ENSMUSG00000110060, Kcnc1, Sergef, Tph1, Gtf2h1, Hps5, Gm5331, Ldha, Tsg101, Misfa, Spty2d1, Gm32031, Ptpn5, E2f8, Gm2788, ENSMUSG00000109203, Dbx1, Nell1,
Fancf, Svip, Herc2, Gm34121, Ube3a, Gm27252, Klf13, Mtmr10, Gm45212, Mphosph10, Mcee, Tjp1, Tars3, Tm2d3, Pcsk6, Gm20684, Snrpa1, Selenos, Gm45081, Chsy1, Gm23042, Gm18988, Aldh1a3, Asb7, Lins1,
Adamts17, Gm29683, Gm44946, Nr2f2, ENSMUSG00000109021, Mctp2, Gm44686, Fam174b, ENSMUSG00000091890, Akap13, ENSMUSG00000059146, Mrps11, Mrpl46, Det1, ENSMUSG00000108791, Isg20, Abhd2, ENSMUSG00000108387, Polg, ENSMUSG00000108599, Mir9-3hg, Gm45168, Rhcg, Ticrr, LOC118567517,
Plin1, Pex11a, Wdr93, ENSMUSG00000108506, Mesp2, Anpep, Arpin, Sema4b, Cib1, Gdpgp1, Ngrn, Prc1, Rccd1, Unc45a, Hddc3, Fes, Furin, ENSMUSG00000091989, Gm44931, Gm15880, Crtc3, Zscan2, Gm16171, Alpk3, Rps17,
Cpeb1, 2900076A07Rik, Fsd2, Whamm, Gm45698, 3110040N11Rik, Gm45845, Gm45016, Tm6sf1, Gm45014, Gm45867, Hdgfl3, Bnc1, ENSMUSG00000052779, Gm45056, Sh3gl3, Gm45089, Adamtsl3, ENSMUSG00000109383, Stard5, Gm16638, Tlnrd1, Cemip, Abhd17c, ENSMUSG00000097016,
Arnt2, Ctxnd1, Rab38, Fzd4, Prss23, Me3, ENSMUSG00000092071, Ccdc81, Hikeshi, ENSMUSG00000062235, Picalm, 2310010J17Rik, Crebzf, Tmem126a, Gm44907, Tmem126b, Ccdc90b, Ankrd42, Gm37008, Pcf11, Tenm4, Nars2, C230038L03Rik, Gab2, Alg8,
Thrsp, Rsf1, Aamdc, Aqp11, Pak1, Omp, Capn5, ENSMUSG00000097749, Acer3, Tsku, Gm44507, Emsy, Wnt11, Gm18943, Gdpd5, Rps3, Snord15a, Arrb1, Tpbgl, ENSMUSG00000097974, Neu3, Chrdl2, Pold3, Lipt2, Pgm2l1,
Gm34821, P4ha3, Ppme1, C2cd3, Ucp2, Gm44648, Mrpl48, Rab6a, Relt, Arhgef17, P2ry2, Fchsd2, Atg16l2, Stard10, ENSMUSG00000110239, Arap1, Gm45548, Mir139, Clpb, Phox2a, Folr1, Lrrc51, Xntrpc, Rnf121, Xndc1,
Pgap2, Nup98, Gm57190, Rhog, Rrm1, Trim68, Gm45527, Fhip1b, Gm45885, Cnga4, Cckbr, Cavin3, Gm45667, Smpd1, Apbb1, Trim3, Rrp8, Ilk, ENSMUSG00000086414, Dchs1, Eif3f, Tub, Lmo1, Stk33, 1700095J03Rik,
Rpl27a, Dennd2b, Akip1, Tmem9b, 4930431P19Rik, Nrip3, Scube2, Tmem41b, Gm23100, Ipo7, Zfp143, ENSMUSG00000073867, Wee1, Gm45515, ENSMUSG00000099803, Ampd3, B430319F04Rik, ENSMUSG00000106468, Rnf141, Lyve1, Ctr9, Eif4g2, Zbed5-ps, Dkk3, Mical2,
Rassf10, 4930543E12Rik, Btbd10, Pde3b, 4933406I18Rik, Cyp2r1, Insc, Sox6, 1110004F10Rik, ENSMUSG00000087621, Plekha7, Snord14a, Rps13, Gm44777, Nucb2, Rps15a, Arl6ip1, Syt17, Coq7, Vps35l, ENSMUSG00000108979, Knop1, Iqck, Gprc5b, Thumpd1,
Rexo5, Eri2, Ldaf1, ENSMUSG00000109445, Zp2, Crym, Abca14, Uqcrc2, Gm45112, Eef2k, Slc68a2, Cdr2, Igsf6, Otoa, Scnn1g, Ubfd1, Ears2, Ndufab1, Chp2, Prkcb, Cacng3, Rbbp6, ENSMUSG00000108452, Gm45847, Gm45846,
Tnrc6a, Lcmt1, Zkscan2, Gm30717, Kdm8, Nsmce1, Gm44874, Gsg1l, Xpo6, Sbk1, Lat, Tufm, Atxn2l, Eif3c, Gm25579, Mir7059, Cln3, Apobr, Sgf29, 2510046G10Rik, Sult1a1, Coro1a, ENSMUSG00000108382, Mapk3, Gdpd3,
ENSMUSG00000055323, Ppp4c, Aldoa, Gm57854, Doc2a, Ino80e, Hirip3, Tmem219, Kctd13, Cdipt, Cdiptos, Maz, Kif22, AI467606, Mylpf, Tbc1d10b, Zfp771, Sephs2, Gm44729, ENSMUSG00000090460, Zfp768, Zfp747, Zfp764l1, Zfp764, Zfp688,
Gm45110, Prr14, Fbrs, Bcl7c, Mir762, Fbxl19, Orai3, Gm49388, Gm45204, Stx4a, Zfp668, Prss53, Vkorc1, Prss8, Prss36, Fus, Trim72, ENSMUSG00000087530, Cox6a2, Armc5, Zfp696, Mir3103, Tial1, ENSMUSG00000108626, Inpp5f,
Gm43580, Wdr11, Fgfr2, Gm45719, Ate1, Tacc2, ENSMUSG00000109104, Plekha1, ENSMUSG00000086108, Htra1, Hmx2, Gpr26, Cpxm2, Gm15677, Chst15, Oat, Gm16764, Fam53b, Eef1akmt2, Abraxas2, ENSMUSG00000097595, Zranb1, Edrf1, Dhx32, Dock1,
Foxi2, Ebf3, 9430038I01Rik, Ppp2r2d, Mapk1ip1, Bnip3, Jakmip3, Dpysl4, Lrrc27, Stk32c, Gm45328, Pwwp2b, Inpp5a, Adgra1, Spef1l, Msx3, Caly, Fuom, Paox, Or6ae1, Or6f2, Syce1, Zfp941, Scgb1c1, C330022C24Rik,
Bet1l, Ric8a, Gm45785, Sirt3, Psmd13, Gm15542, Ifitm2, Gm45717, Ifitm3, B4galnt4, Pkp3, Ano9, Ptdss2, Rnh1, Hras, Lrrc56, Rassf7, Mir210, Phrf1, Irf7, Sct, Tmem80, Deaf1, Taldo1, Cend1,
Slc25a22, Rplp2, Cd151, Gm10575, Chid1, Ap2a2, Mir7063, Muc2, Muc5b, Mir3104, Mob2, Ifitm10, Ctsd, Mir675, ENSMUSG00000099143, Gm33148, Igf2, Igf2os, Gm49394, Ascl2, Tspan32, Tspan32os, Cd81, R74862, Tssc4,
Gm38321, Gm28821, ENSMUSG00000101360, Cdkn1c, Gm44732, Nap1l4, Mir7064, Gm15580, Cars1, ENSMUSG00000086828, Tnfrsf22, Mrgpre, Mir3105, Gm44999, Shank2, ENSMUSG00000085745, Ppfia1, Gm44930, Fgf3, Fgf15, ENSMUSG00000096999, LTO1, Bc1, Ccnd1, Insr,
Arhgef18, Pnpla6, Camsap3, Xab2, Pet100, Stxbp2, Retn, ENSMUSG00000089956, ENSMUSG00000074482, ENSMUSG00000086805, Snapc2, Ctxn1, Timm44, Gm7461, Gm6410, Efnb2, ENSMUSG00000040467, Abhd13, Lig4, Myo16, ENSMUSG00000109432, B930025P03Rik, Col4a1, Col4a2, Rab20,
ENSMUSG00000096957, Naxd, Ing1, Ankrd10, Mir7238, Spaca7b, Arhgef7, Gm29175, Gm45560, ENSMUSG00000092656, Gm33326, Tubgcp3, 4931415C17Rik, Atp11a, Mcf2l, Gm15347, Gm15353, ENSMUSG00000086770, Mir9768, F7, Mir1968, Slc9d1, Dcun1d2, ENSMUSG00000107742, Tfdp1,
Gas6, 1700029H14Rik, Cdc16, Erich1, ENSMUSG00000074461, Dlgap2, Arhgef10, Kbtbd11, Xkr5, Gm10060, Atp7b, Alg11, Ckap2, Vps36, Slc25a15, 1810012K16Rik, Smim19, Slc20a2, Vdac3, Polb, Ikbkb, Kat6a, Ank1, Golga7, Gm45412,
Tcim, Adam3, Adam32, Plekha2, ENSMUSG00000110148, Tacc1, Gm39147, Nsd3, Ash2l, Hgsnat, Pomk, Fnta, Thap1, Erlin2, Plpbp, ENSMUSG00000091154, Adgra2, ENSMUSG00000097262, Rab11fip1, ENSMUSG00000097776, Dusp26, Rnf122, Mak16, Nrg1, Wrn,
Purg, Ubxn8, Gsr, Gtf2e2, ENSMUSG00000049476, Rbpms, Gm9951, Dusp4, Tnks, ENSMUSG00000054247, Gm34533, Ppp1r3b, Gm45469, Mfhas1, Lrp13, Cldn23, Prag1, Gm38414, Lonrf1, Trmt9b, Dlc1, Tusc3, Fgf20, Micu3, Mir7666,
Vps37a, Cnot7, Pdgfrl, B430010I23Rik, Mtus1, Pcm1, Fat1, ENSMUSG00000110409, Mtnr1a, Cyp4v3, Pdlim3, Ufsp2, Cfap96, Lrp2bp, Ankrd37, Slc25a4, Helt, Gm45253, Acsl1, Casp3, Primpol, Stox2, Rwdd4a, Trappc11, Cldn24,
Wwc2, Dctd, Tenm3, Spcs3, Spata4, ENSMUSG00000089708, Fbxo8, Cep44, Hand2os1, Hand2, Hdnr, Sap30, Hmgb2, ENSMUSG00000110289, Galnt7, BC030500, Galntl6, Mfap3l, ENSMUSG00000109930, Gm23329, Hpf1, Clcn3, ENSMUSG00000045746, Nek1, Cbr4,
Cpe, Msmo1, Tmem192, Gm45242, Gm10660, Psd3, Ints10, Lpl, Gm10033, Zfp868, Atp13a1, Zfp866, Gmip, Pbx4, Yjefn3, Ndufa13, Gatad2a, Hapln4, Mir7066, Nr2c2ap, ENSMUSG00000079033, Tmem161a, Slc25a42, Homer3, Cope,
Ddx49, ENSMUSG00000087408, Upf1, Crtc1, Tmem59l, ENSMUSG00000110052, Rex1bd, Kxd1, Fkbp8, Ell, Isyna1, Lrrc25, Lsm4, Jund, ENSMUSG00000080058, Pde4c, Mpv17l2, Ifi30, ENSMUSG00000110575, Mast3, Kcnn1, Ccdc124, Slc5a5, Myo9b, Haus8,
Use1, Ocel1, Ankle1, Abhd8, Mrpl34, Dda1, Ano8, Tmem221, Pgls, Colgalt1, Mir6769b, Unc13a, Insl3, Fcho1, Zfp617, Zfp961, Tpm4, Cib3, Ap1m1, Cherp, Slc35e1, ENSMUSG00000097000, Med26, Smim7, Sin3b,
F2rl3, Tom1, Gm45822, Mcm5, Rasd2, Nr3c2, Ednra, 1700092C02Rik, Slc10a7, Rbmxl1, Lsm6, Mmaa, ENSMUSG00000097174, Smad1, Gm8079, ENSMUSG00000094594, Frem3, ENSMUSG00000109584, Usp38, Noazfp, Rnf150, Elmod2, Clgn, Scoc, Tecr,
ENSMUSG00000110580, Gm45823, Dnajb1, Gipc1, Ptger1, Pkn1, Adgre5, Adgrl1, Asf1b, Gm10644, Prkaca, 1700067K01Rik, Mir8111, Misp3, Mir1199, Rln3, C330011M18Rik, Mir709, Dcaf15, Brme1, Cc2d1a, Nanos3, Gm26887, Yju2b, Ier2,
Gm50464, G430095P16Rik, Nfix, Dand5, Rad23a, Syce2, ENSMUSG00000003812, Rtbdn, Prdx2, Rnaseh2a, Thsd8, Hook2, Trir, Wdr83, Wdr83os, Mylk3, Gpt2, Neto2, Mir8109, Itfg1, Phkb, Lonp2, Siah1a, ENSMUSG00000074178, Gm27168,
Cbln1, Gm2694, Heatr3, ENSMUSG00000055968, Mir7071, Brd7, Nkd1, Cyld, Chd9, Aktip, Rpgrip1l, Fto, Irx3, ENSMUSG00000046413, Irx5, Gnao1, Gm30606, Amfr, Nudt21, Ogfod1, Bbs2, Mt3, Mt2, Mt1, Nup93,
Gm45804, Nlrc5, ENSMUSG00000097194, Cpne2, Psme3ip1, Rspry1, Ccl22, Cx3cl1, Ciapin1, Coq9, Kifc3, Cfap263, Gins3, Ndrg4, Slc38a7, Got2, Tk2, Cklf, Gm45711, Cmtm1, Cmtm4, Terb1, Nae1, Ca7, Ciao2b,
B3gnt9, Matcap1, ENSMUSG00000110611, E2f4, Elmo3, Tmem208, Fbxl9, Slc9a5, Plekhg4, Tppp3, Atp6v0d1, ENSMUSG00000104168, Ripor1, Ctcf, Agrp, Gm5914, Pard6a, Acd, Tsnaxip1, Ranbp10, Cenpt, Thap11, Nutf2, ENSMUSG00000110586, Pskh1,
Gm45752, Dpep2, Pla2g15, Slc7a6os, Prmt7, Smpd3, Zfp90, Cdh3, Pdf, Cog8, Nip7, Terf2, Mir7075, Cyb5b, Nfat5, Nob1, Wwp2, Psmd7, D030068K23Rik, Txnl4b, Dhx38, Dhodh, Ist1, Ap1g1, ENSMUSG00000077549,
Phlpp2, Gm17344, Gm45888, Zfp612, Calb2, Cmtr2, Vac14, Mtss2, ENSMUSG00000090039, Cog4, Sf3b3, St3gal2, Ddx19a, Ddx19b, Aars1, Exosc6, Mlkl, Fa2h, Bcar1, Tmem170, Gabarapl2, Adat1, Kars1, Terf2ip, Mon1b,
Adamts18, Wwox, Cdyl2, Atmin, 1700030J22Rik, Gan, Cmip, Plcg2, Mphosph6, ENSMUSG00000074065, Cdh13, Hsbp1, ENSMUSG00000110470, Osgin1, Necab2, Dnaaf1, Hsdl1, ENSMUSG00000110453, Cotl1, Klhl36, Usp10, ENSMUSG00000092329, Crispld2, Gm15684, 6430548M08Rik,
Cibar2, Gse1, 1700016A09Rik, ENSMUSG00000097702, Clmb, Gm26537, Cox4i1, Emc8, Gm27021, ENSMUSG00000104484, Gm18709, Irf8, ENSMUSG00000097087, Mthfsd, Foxl1, Map1lc3b, ENSMUSG00000064642, Jph3, ENSMUSG00000097812, ENSMUSG00000098109, Slc7a5, ENSMUSG00000074052, Banp, Gm27011, ENSMUSG00000091952,
Mir7237, Zfp469, Zc3h18, Il17c, Rnf166, Ctu2, Piezo1, Cdt1, Aprt, ENSMUSG00000110658, Cbfa2t3, Gm10612, Gm45743, Gm45893, Gm45894, Ankrd11, 2810013P06Rik, Spg7, Mir7079, Cpne7, Dpep1, ENSMUSG00000069862, Chmp1a, Spata33, Cdk10,
Spata2l, ENSMUSG00000097637, Fanca, Spire2, Tcf25, Gm38092, Def8, Afg3l1, ENSMUSG00000088632, Rhou, 4732419C18Rik, Gm45866, Ccsap, Gm29773, Nup133, Gm45890, Abcb10, Gm17827, Taf5l, Urb2, Galnt2, Pgbd5, Arv1, Ttc13, Fam89a,
Trim67, Sprtn, Exoc8, Disc1, Sipa1l2, Pcnx2, A730098A19Rik, Map3k21, Kcnk1, Slc35f3, Tarbp1, Gm26759, Irf2bp2, Gm26397, Tomm20, Pard3, ENSMUSG00000090074, Gm45746, Gucy1a2, Kbtbd3, Aasdhppt, Msantd4, Dcun1d5, Dync2h1, Birc2,
Cep126, Arhgap42, Cntn5, ENSMUSG00000109590, Jrkl, Ccdc82, Cep57, Fam76b, Kdm4dl, Cwc15, Kdm4d, Gm47090, ENSMUSG00000111085, Fut4, Mre11a, Ankrd49, Smco4, Deup1, Slc36a4, Fat3, ENSMUSG00000074501, Zfp560, ENSMUSG00000110910, Zfp426, Fbxl12os,
Gm48069, Fbxl12, Ubl5, Olfm2, Shfl, Ppan, Gm24067, Gm23008, Gm50491, Dnmt1, Mrpl4, Icam1, Icam4, Gm26592, Zglp1, Gm49373, Fdx2, Raver1, ENSMUSG00000086016, ENSMUSG00000111497, Cdc37, Pde4a, Keap1, Cdkn2d, Ap1m2,
Slc44a2, Gm39302, Ilf3, Qtrt1, Gm16853, Mir199a-1, Yipf2, Timm29, Smarca4, ENSMUSG00000099192, Dock6, Rab3d, Ccdc159, Tmem205, Rgl3, Zfp653, Gm16845, Gm49318, Ecsit, Cnn1, Acp5, Pigyl, Zfp599, Gm39307, Anln,
Matcap2, Gm17545, Bmper, Dpy19l1, Gm47772, Tbx20, ENSMUSG00000111275, E130101E03Rik, Septin7, Eepd1, Acad8, Thyn1, Vps26b, Ncapd3, Jam3, Ntm, Zbtb44, ENSMUSG00000111673, St14, Aplp2, Prdm10, 4930517E14Rik, Nfrkb, Tmem45b, Gm3756,
Kcnj5, Gm39317, ENSMUSG00000088056, Dcps, ENSMUSG00000110774, Srpra, Foxred1, Rpusd4, Sir2l1, ENSMUSG00000066771, 4933422A05Rik, Cdon, Ddx25, Stt3a, Gm26787, Pknox2, Slc37a2, Gm48081, Ccdc15, Robo3, Msantd2, Siae, Spa17, Gm47100, Scn3b,
Gramd1b, Gm48565, Jhy, Crtam, 1700063D05Rik, Mir100hg, Gm48742, ENSMUSG00000111726, Sorl1, ENSMUSG00000110937, Tbcel, Grik4, D630033O11Rik, Trim29, Gm30373, Thy1, Usp2, Mfrp, Gm20444, Gm47327, Drc12, Nlrx1, Hinfp, H2ax, ENSMUSG00000105072,
Gm48853, Hmbs, Vps11, ENSMUSG00000060467, Hyou1, ENSMUSG00000111088, Slc37a4, Rps25, Trappc4, Cenatac, Gm47204, Bcl9l, Gm30671, Gm3953, Tmem25, Gm48702, Ttc36, Kmt2a, ENSMUSG00000110773, Atp5mg, ENSMUSG00000111082, Ube4a, Mpzl3, Gm48840, Scn2b,
Pcsk7, Rnf214, Tagln, Mir7087, Sidt2, A830035O19Rik, Pafah1b2, Sik3, Apoa1, ENSMUSG00000074373, Zpr1, Bud13, 4931429L15Rik, Rexo2, Gm5617, Rbm7, Zbtb16, Ankk1, Plet1, Pts, Gm47077, Tex12, Sdhd, Timm8b, Dlat,
Dixdc1, Cryab, Hspb2, Sik2, 2010007H06Rik, Pou2af3, Arhgap20, Fdx1, Rdx, ENSMUSG00000099213, Zc3h12c, Btf3-ps15, Ddx10, Poglut3, Npat, Atm, Cul5, Gm16124, Rab39a, Slc35f2, Dmxl2, Idh3a, Dnaja4, Gm47877, Gm47887,
Ube2q2, Fbxo22, Nrg4, Etfa, Isl2, Gm17226, Scaper, Gm7435, Rcn2, Gm47175, Gm26868, Lingo1, Imp3, Snupn, Ptpn9, Sin3a, Man2c1, Man2c1os, Neil1, Commd4, Prmt2ip, Ppcdc, Scamp5, ENSMUSG00000074280, ENSMUSG00000111380,
ENSMUSG00000111414, Rpp25, Cox5a, Fam219b, ENSMUSG00000097445, Scamp2, Ulk3, Cplx3, Csk, Cyp1a1, Edc3, ENSMUSG00000097604, Islr2, 1600029O15Rik, Loxl1, Insyn1, Cd276, ENSMUSG00000103486, Nptn, Hcn4, Gm47271, Adpgk, Gm33180, Celf6, Parp6,
Gm49759, Gm47676, Thsd4, Larp6, Uaca, Tle3, ENSMUSG00000074256, Rplp1, Kif23, Itga11, Gm7653, Cln6, ENSMUSG00000094201, Skor1, Map2k5, 2300009A05Rik, Gm16759, Smad3, Gm36033, Lctl, Rpl4, Zwilch, Snapc5, Map2k1, Tipin,
Dis3l, Rab11a, Dennd4a, Ints14, Hacd3, Dpp8, Igdcc4, Pdcd7, Pif1, Rbpms2, Pclaf, Ppib, Snx1, Dapk2, Herc1, BC050972, Rps27l, Lactb, Tpm1, Gm22145, Mir7242, M5C1000I18Rik, C2cd4b, C2cd4a, Vps13c,
Ice2, Anxa2, Mir3109, Myo1e, Ccnb2, Gm24615, Sltm, Mindy2, Gm10642, Aqp9, Gm32511, Polr2m, Zfp280d, Gm27253, Tex9, Rfx7, 4930509E16Rik, Nedd4, Prtg, Ccpg1, Pierce2, Pigb, Pigbos1, Onecut1, Atosa,
Arpp19, Myo5a, Myo5c, Gnb5, ENSMUSG00000111348, Mapk6, 4933433G15Rik, Leo1, Lysmd2, Lrrc1, ENSMUSG00000099094, Klhl31, Gclc, Cilk1, ENSMUSG00000065037, C920006O11Rik, Ooep, Gm47430, Slc17a5, Col12a1, Cox7a2, Senp6, Myo6, Irak1bp1, Phip,
Sh3bgrl2, Elovl4, Ttk, Tent5a, Tpbg, ENSMUSG00000056031, Ube3d, Dop1a, Rwdd2a, Pgm3, Me1, A330041J22Rik, Prss35, Snap91, Ripply2, Cep162, Tbx18, Syncrip, Snhg5, 9430037G07Rik, 9330159M07Rik, Gm26611, Tmed3, 4930524O08Rik, Rasgrf1,
Gm37477, Plscr4, U2surp, Gm28424, Trpc1, Pls1, Xrn1, ENSMUSG00000097777, Gk5, Atp1b3, Rnf7, Rasa2, ENSMUSG00000085541, Spsb4, Slc25a36, Prr23a2, Cep70, Gm38327, ENSMUSG00000103452, Esyt3, Mras, Sox14, Stag1, Pccb, Msl2,
Ppp2r3a, ENSMUSG00000101001, Gm7364, Gm29143, Cep63, Anapc13, Gm47416, Ryk, Slco2a1, ENSMUSG00000065466, Srprb, Topbp1, Cdv3, Gm37649, Tmem108, Dnajc13, Gm37563, Mrpl3, Aste1, Nek11, Atp2c1, Gm22720, ENSMUSG00000086296, Ppm1m, Poc1a,
Dusp7, Rpl29, Pcbp4, Gpr62, Parp3, Rrp9, ENSMUSG00000118396, Rbm15b, Mapkapk3, Gm17040, Cish, Hemk1, 6430571L13Rik, Nprl2, Cyb561d2, Zmynd10, Rassf1, Tusc2, Ifrd2, Gm16343, ENSMUSG00000102324, Gnai2, Slc38a3, Rbm6, Camkv,
4921523L03Rik, Ip6k1, 4930535L15Rik, Rnf123, 4930447F24Rik, Dag1, Qars1, Impdh2, Ndufaf3, ENSMUSG00000103103, Dalrd3, Wdr6, Gm49209, P4htm, Arih2, Prkar2a, Nckipsd, Slc26a6, Tmem89, Shisa5, ENSMUSG00000025646, Plxnb1, Cdc25a, Mir7089, Dhx30,
Smarcc1, Cspg5, Elp6, Scap, Ptpn23, Klhl18, Setd2, Nbeal2, Prss42, Prss43, Prss45, Prss50, Als2cl, Tmie, Ccrl2, Mlh1, Epm2aip1, Trank1, Dclk3, Gm42523, Stac, Clasp2, Fbxl2, 4930520O04Rik, Glb1,
Tmppe, Gm7780, Dync1li1, Cmtm6, Gpd1l, Osbpl10, Stt3b, Rbms3, Gm17396, ENSMUSG00000097240, Azi2, Cmc1, Gm17399, Golga4, Itga9, Ctdspl, Gm2415, Plcd1, Gm47289, Myd88, Xylb, Gm47320, Exog, Scn5a, Csrnp1,
Xirp1, Slc25a38, Rpsa, Gm24044, Entpd3, Rpl14, Gm39456, Ctnnb1, Gm17157, Ulk4, ENSMUSG00000110863, Trak1, Gm47092, Gm47097, Sec22c, Ss18l2, Nktr, Klhl40, Gm47108, 1700048O20Rik, Gm49343, Pomgnt2, ENSMUSG00000111873, Ano10, Abhd5,
Topaz1, Zfp445, 1110059G10Rik, Kif15, Tmem42, Gm9856, Gm49323, Gm23323, Cdcp1, Tmem158, Lars2, Limd1, Sacm1l, Ccr9, Slc6a20a, Gm17200, Usp27x, Gm14379, Flicr, Ppp1r3f, Syp, Prickle3, Gm14703, Praf2, Tfe3,
Otud5, Pim2, Pqbp1, Timm17b, Pcsk1n, Rbm3, Rbm3os, Lancl3, Mid1ip1, Bcor, Atp6ap2, 1810030O07Rik, Med14, Gm14634, 5730405O15Rik, Kdm6a, Slc9a7, Uba1, Elk1, Uxt, A230072C01Rik, Wdr44, Lonrf3, Pgrmc1, Akap17b,
Slc25a5, Steep1, Ube2a, Nkrf, Septin6, Sowahd, Upf3b, Gm9, Atp1b4, Cul4b, C1galt1c1, Thoc2, Stag2, Gm37564, Zdhhc9, Bcorl1, Elf4, Zfp280c, Slc25a14, Stk26, Gpc4, Phf6, Hprt1, Pabir2, Zfp36l3,
Smim10l2a, Gm2155, Ints6l, Htatsf1, Atp11c, Hapstr2, Ids, Mtm1, Mtmr1, Vma21, Zfp185, Zfp275, Zfp92, Gm26726, Haus7, Dusp9, Pnck, Slc6a8, Bcap31, Abcd1, Idh3g, Ssr4, Arhgap4, Irak1, Mir718,
Mir5132, Mecp2, Flna, Emd, Rpl10, Dnase1l1, Atp6ap1, Gdi1, Ikbkg, Fam3a, G6pdx, Gab3, F8, Fundc2, Mtcp1, Brcc3, Cmc4, Gk, Pola1, Pdk3, ENSMUSG00000083114, Klhl15, Fam90a1b, Apoo, Maged1,
Spin4, Arhgef9, Stard8, Efnb1, Eda, Otud6a, Gdpd2, Med12, Nono, Rtl5, Fam236d, Chic1, Tsix, Magee1, Fgf16, Atrx, Magt1, Pgk1, Taf9b, Hmgn5, ENSMUSG00000083210, Pabpc5, Pcdh11x, Sytl4, ENSMUSG00000080788,
Cenpi, Timm8a1, Armcx4, B230119M05Rik, Armcx6, Armcx3, Mir7093, Zmat1, Tmsb15a, Gprasp1, Armcx5, Gprasp2, Slc25a53, Esx1, Pwwp3b, Rnf128, Tbc1d8b, Ripply1, Rbm41, Prps1, Tsc22d3, Mid2, Irs4, ENSMUSG00000086426, Nxt2,
Kcne5, Ammecr1, Maged2, Fgd1, Tsr2, Gm15138, Phf8, Huwe1, Ribc1, Smc1a, Kdm5c, Tspyl2, Shroom2, Gpr143, Klf8, Ubqln2, Prdx4, Sms, Cnksr2, Eif1ax, Pdha1, Gm15201, Rbbp7, Syap1, Ap1s2,
Zrsr2, Piga, Rab9, Tceanc, Msl3, Arhgap6, Hccs, Gm15246, Mid1, Gm15726

Transcription factor: Tbx5 (T-box 5)
